# neoplasm of the small intestine

Organism: Homo sapiens
Source: Harmonizome dataset HPO Gene-Disease Associations
Set type: phenotype
Association: gene-phenotype associations by mapping disease genes to disease phenotypes
Measurement: association by data aggregation

The presence of a neoplasm of the small intestine. (Human Phenotype Ontology, HP_0100833)

Genes (21):
- APC (APC regulator of Wnt signaling pathway)
- BMPR1A (bone morphogenetic protein receptor type 1A)
- EPCAM (epithelial cell adhesion molecule)
- KIT (KIT proto-oncogene, receptor tyrosine kinase)
- KRAS (KRas proto-oncogene, GTPase)
- LRRFIP2 (LRR binding FLII interacting protein 2)
- MLH1 (mutL homolog 1)
- MLH3 (mutL homolog 3)
- MSH2 (mutS homolog 2)
- MSH6 (mutS homolog 6)
- PDGFRA (platelet derived growth factor receptor alpha)
- PIK3CA (phosphatidylinositol-4,5-bisphosphate 3-kinase catalytic subunit alpha)
- PMS1 (PMS1 homolog 1, mismatch repair system component)
- PMS2 (PMS1 homolog 2, mismatch repair system component)
- SDHA (succinate dehydrogenase complex flavoprotein subunit A)
- SDHB (succinate dehydrogenase complex iron sulfur subunit B)
- SDHC (succinate dehydrogenase complex subunit C)
- SMAD4 (SMAD family member 4)
- STK11 (serine/threonine kinase 11)
- TGFBR2 (transforming growth factor beta receptor 2)
- WRN (WRN RecQ like helicase)

Link: http://compbio.charite.de/hpoweb/showterm?id=HP:0100833
